Organism: Saccharomyces cerevisiae S288C
Source: Saccharomyces Genome Database phenotype annotations

Genes whose perturbation gives this phenotype (2):
- KES1 (oxysterol-binding protein KES1): overexpression, classical genetics, 20-30% increase in the percentage of cells displaying GFP-Tel1 in nuclear foci after cells are expos PMID:37303233
- YEH2 (sterol esterase): null, classical genetics, quantity of GFP-Tel1 in nuclear foci is doubled in cells exposed to zeocin for 80 min., suggesting a PMID:37303233

Phenotype: protein/peptide distribution: abnormal (phleomycin D1)
Parent terms: is a protein/peptide distribution: abnormal
